# Vif-mediated degradation of APOBEC3G

Organism: Homo sapiens
Source: Harmonizome dataset Reactome Pathways 2014
Set type: pathway

Genes (53):
- PSMB4 (proteasome 20S subunit beta 4)
- PSMD2 (proteasome 26S subunit ubiquitin receptor, non-ATPase 2)
- PSMC6 (proteasome 26S subunit, ATPase 6)
- PSMA2 (proteasome 20S subunit alpha 2)
- PSMB7 (proteasome 20S subunit beta 7)
- PSMD11 (proteasome 26S subunit, non-ATPase 11)
- ELOB (elongin B)
- UBC (ubiquitin C)
- PSMD14 (proteasome 26S subunit, non-ATPase 14)
- RPS27A (ribosomal protein S27a)
- UBB (ubiquitin B)
- PSME1 (proteasome activator subunit 1)
- PSMD13 (proteasome 26S subunit, non-ATPase 13)
- PSMD9 (proteasome 26S subunit, non-ATPase 9)
- PSMB5 (proteasome 20S subunit beta 5)
- UBA52 (ubiquitin A-52 residue ribosomal protein fusion product 1)
- PSMB3 (proteasome 20S subunit beta 3)
- PSMD7 (proteasome 26S subunit, non-ATPase 7)
- PSMD4 (proteasome 26S subunit ubiquitin receptor, non-ATPase 4)
- PSMB2 (proteasome 20S subunit beta 2)
- PSMA7 (proteasome 20S subunit alpha 7)
- PSMA1 (proteasome 20S subunit alpha 1)
- PSMD12 (proteasome 26S subunit, non-ATPase 12)
- PSMF1 (proteasome inhibitor subunit 1)
- PSMA6 (proteasome 20S subunit alpha 6)
- APOBEC3G (apolipoprotein B mRNA editing enzyme catalytic subunit 3G)
- PSMD8 (proteasome 26S subunit, non-ATPase 8)
- PSMB6 (proteasome 20S subunit beta 6)
- PSME4 (proteasome activator subunit 4)
- PSMD1 (proteasome 26S subunit, non-ATPase 1)
- PSMB11 (proteasome subunit beta 11)
- PSMD10 (proteasome 26S subunit, non-ATPase 10)
- PSMC3 (proteasome 26S subunit, ATPase 3)
- PSMC5 (proteasome 26S subunit, ATPase 5)
- PSMA8 (proteasome 20S subunit alpha 8)
- PSMA3 (proteasome 20S subunit alpha 3)
- PSMC1 (proteasome 26S subunit, ATPase 1)
- PSME3 (proteasome activator subunit 3)
- CUL5 (cullin 5)
- PSMC4 (proteasome 26S subunit, ATPase 4)
- PSME2 (proteasome activator subunit 2)
- ELOC (elongin C)
- PSMB9 (proteasome 20S subunit beta 9)
- PSMA4 (proteasome 20S subunit alpha 4)
- RBX1 (ring-box 1)
- PSMA5 (proteasome 20S subunit alpha 5)
- PSMD6 (proteasome 26S subunit, non-ATPase 6)
- PSMD5 (proteasome 26S subunit, non-ATPase 5)
- PSMB10 (proteasome 20S subunit beta 10)
- PSMB1 (proteasome 20S subunit beta 1)
- PSMD3 (proteasome 26S subunit, non-ATPase 3)
- PSMC2 (proteasome 26S subunit, ATPase 2)
- PSMB8 (proteasome 20S subunit beta 8)

Link: http://www.reactome.org/PathwayBrowser/#/R-HSA-180585
